# histone H3 deacetylation (GO:0070932)

Organism: Rattus norvegicus
Source: miEAA, GO Annotations indirect mature

microRNAs (6):
- rno-miR-140-5p
- rno-miR-200a-3p
- rno-miR-93-5p
- rno-miR-9a-5p
- rno-miR-34a-5p
- rno-miR-138-5p
